Organism: Drosophila melanogaster
Source: FlyBase gene groups

Members (2):
- Atg8a (Autophagy-related 8a)
- Atg8b (Autophagy-related 8b)

Gene group: Atg8 proteins (ATG8)
Identifier: FBgg0001757
Parent terms: subgroup of Ubiquitin-like proteins (UBL)
